Organism: Mus musculus
Source: miEAA, miRTarBase mature

microRNAs (5):
mmu-miR-1936 mmu-miR-26a-5p mmu-miR-3084-3p mmu-miR-345-5p mmu-miR-9-5p

microRNA set: Eaf1
